Gene list: MP:0010412 atrioventricular septal defect
Species: Mus musculus
Database: Enrichr library MGI Mammalian Phenotype 2017
Set type: genes associated with a phenotype

Genes (44):
- Ndst1 (N-deacetylase/N-sulfotransferase (heparan glucosaminyl) 1)
- Smarca4 (SWI/SNF related, matrix associated, actin dependent regulator of chromatin, subfamily a, member 4)
- Kif7 (kinesin family member 7)
- Pitx2 (paired-like homeodomain transcription factor 2)
- Ift140 (intraflagellar transport 140)
- Tmem67 (transmembrane protein 67)
- Nr1d2 (nuclear receptor subfamily 1, group D, member 2)
- Wnt5a (WNT family member 5A)
- Tgfb2 (transforming growth factor, beta 2)
- Kat6a (K(lysine) acetyltransferase 6A)
- Myh10 (myosin, heavy polypeptide 10, non-muscle)
- Wdr62 (WD repeat domain 62)
- Mmp21 (matrix metallopeptidase 21)
- Pepd (peptidase D)
- Lama5 (laminin, alpha 5)
- Wdpcp (WD repeat containing planar cell polarity effector)
- Ap2b1 (adaptor-related protein complex 2, beta 1 subunit)
- Nek8 (NIMA (never in mitosis gene a)-related expressed kinase 8)
- Bmpr2 (bone morphogenetic protein receptor type 2)
- Trappc10 (trafficking protein particle complex 10)
- Fuz (fuzzy planar cell polarity protein)
- Nxn (nucleoredoxin)
- Evl (Ena-vasodilator stimulated phosphoprotein)
- Adamts6 (ADAM metallopeptidase with thrombospondin type 1 motif 6)
- Dnah11 (dynein, axonemal, heavy chain 11)
- Pds5a (PDS5 cohesin associated factor A)
- Zbtb14 (zinc finger and BTB domain containing 14)
- Tll1 (tolloid-like)
- Plxnd1 (plexin D1)
- Prdm1 (PR domain containing 1, with ZNF domain)
- Fgf15 (fibroblast growth factor 15)
- Ptpn11 (protein tyrosine phosphatase, non-receptor type 11)
- Lrp1 (low density lipoprotein receptor-related protein 1)
- Ift172 (intraflagellar transport 172)
- Qsox1 (quiescin Q6 sulfhydryl oxidase 1)
- Bicc1 (BicC family RNA binding protein 1)
- Pcnt (pericentrin (kendrin))
- Dock1 (dedicator of cytokinesis 1)
- Mapk7 (mitogen-activated protein kinase 7)
- Cfc1 (cryptic, EGF-CFC family member 1)
- Dnah5 (dynein, axonemal, heavy chain 5)
- Ift74 (intraflagellar transport 74)
- Gata4 (GATA binding protein 4)
- Pdgfrb (platelet derived growth factor receptor, beta polypeptide)
